Organism: Danio rerio
Source: Alliance of Genome Resources disease annotations
Evidence codes: IEA electronic annotation

Associated genes (1):
- fan1 (FANCD2 and FANCI associated nuclease 1): implicated via orthology, IEA based on FAN1 (Hsa), Fan1 (Mmu)

Disease: karyomegalic interstitial nephritis
An interstitial nephritis characterized by nephritis, interstitial fibrosis, and enlarged and atypical tubular epithelial cell nuclei that has material basis in homozygous or compound heterozygous mutation in the FAN1 gene on chromosome 15q13.3.
Identifier: DOID:0060911
Synonyms: FAN1-RELATED CONDITION; KIN; KMIN
Parent terms: is a autosomal recessive disease; is a interstitial nephritis
